# UBP1 (upstream binding protein 1)

Organism: Homo sapiens
Source: ChEA3 tissue library, upper GI
Content: genes co-expressed with the factor in samples of this tissue

Co-expressed genes (300):
SUPT16HP1 KARS1P1 LDHBP2 RP11-177C12.4 ATP5MC2P3 RP11-158N24.1 RPL18AP2 RP11-445N18.3 RPL26P34 FABP5P11 OR7E5P CTD-3214H19.12 NOC2LP1 PCDHB3 MAGEB3 PALM3 PCDHB7 RP11-466F5.3 CTC-458A3.1 RPL5P23 RP11-798K23.5 TTC13 DHX9 SRF ITPRID2
CMTM1 EEF2 ARPP19 NPTN RPL31P2 TOMM20 EXOC7 ATG16L1 RUSF1 CTD-2410N18.1 RPL26P3 XPNPEP2 RP11-1046B16.1 SP1 CCDC71 SH3BP5L BRD1 RAD21 UHMK1 IFIT1 HDLBP GANAB DHX38 TATDN1P1 MED20
MCL1 IPO7 CSDE1 UBE3C CSTF2T APP DCTN1 UBA6 MAPK1 HNRNPH1 ZBTB38 ZC3H7B FTH1P5 CNOT1 RP11-1084A12.1 NUP98 ADAR RP11-281O15.7 ASIC3 RPL22P11 AP000354.2 MFN2 ASNSD1 OGFR CANX
SRSF1 PDS5A AVPI1 FAM199X CTD-3131K8.1 CICP7 AC011290.5 SLC27A4 CAPRIN1 SENP3 TMCO5A JAG1 MTSS2 ATN1 POM121 PKDREJ EHBP1L1 UBQLN1 IP6K1 GPI GTF2IP4 RP11-274B21.4 ACSL3 SF3B3 EIF4G1
LAMC1 IQGAP1 IGLV5-52 LMNA CTNNB1 TRPC4AP AFAP1L1 FAM120A DLG5 ATF4 HNRNPU SNX33 PLCG1 RAD23B TEKTIP1 CTD-2010I16.1 TMEM123 ITGB1 PRPS1P2 RPL17P50 PRRC2A RP11-715I4.1 RP11-745O10.4 MMP14 RPS6KA3
RP3-507I15.1 RETREG3 DLST KDM5D CYB5D1 OR7E21P RECQL ANKRD52 HMGB3P17 EFL1 LDHAP4 DDX5 SETX CS AP5Z1 CD109 TMBIM6 PPAN-P2RY11 AC145212.2 TMEM185A PDIA3 PLEC HNRNPL DGCR2 SLC39A14
XPOT BNIP2 SERBP1P3 NUDT4B NUDT4P2 PALS1 MDFI TSSK5P TP53TG5 PRRC2B XRCC6 RPL23P2 AGRN RP11-598P20.3 IARS1 SEPTIN9 RPS4XP11 RP3-468K18.6 ATP2A2 GRHL2 RPAP1 BAZ1B FKBP8 HNRNPUL2 ADAM19
C1orf115 FAM168B SF3B1 SLC25A5P1 TRAPPC10 ZKSCAN8 DDX3Y KCNIP3 RALGAPB UBR3 SRCAP SLC38A7 ZNF609 HUWE1 HNRNPK MYO1B RPS2P5 WDR75 EIF4H ILF3 ATP1A1 ZNF664 GOSR2 CENPB SEPTIN2
SURF4 DPP3 CLIP4 NIN MSN ADGRE5 GCN1 APH1A SMG5 TRIM28 EEF1G RAPGEF1 CRYZP1 PRR3 LTBR RCCD1 SREBF2 CORO1C MPRIP GAPDHP61 OPA1 SEC16A FAM53A GPBP1L1 EEF1A1P29
SMG7 LRP5 EIF4G2 FAT1 GBF1 PPP3R1 VAV2 COL4A2 STT3B ACKR3 DIDO1 RP11-546B8.5 ACLY ACTN1 HADHA CLUH RP11-529F4.1 RP11-504G3.4 CTNND1 CPSF6 SFPQ RP11-577H5.5 AL109923.1 DIAPH1 MIEF1
RPLP0 ISY1-RAB43 NET1 FLNA VCP TVP23C-CDRT4 U2AF2 MYH9 AC145212.1 ZFP91 AC112229.1 SF1 ENTPD6 MLNR RP11-280O24.3 BCAM RP4-730K3.3 UPF1 ECE1 LMNB1 ARHGEF11 PLXNA1 TPD52L2 ITGA6 EIF3B
GTF3C1 CCAR2 STAT1 MAPRE1 HSFX1 TJP1 GTF2H2B USP32P3 RAB11FIP5 TSSK6 ZMYM3 ADAM23 MINK1 RP11-274B21.1 PTER ILRUN HSPA9 MTMR8 RP11-2C24.9 PAPOLA RPL36P16 PCED1A NACC1 CETN4P CTSZ
